Organism: Mus musculus
Source: miEAA, miRPathDB WikiPathways mature

microRNAs (5):
mmu-miR-23a-3p, mmu-miR-18b-5p, mmu-miR-23b-3p, mmu-miR-23a-5p, mmu-miR-143-3p

microRNA set: FAS pathway and Stress induction of HSP regulation
